# N-acetylmuramoyl-L-alanine amidase activity

Organism: Escherichia coli K-12
Source: Gene Ontology annotations
Aspect: molecular function
Evidence codes: EXP inferred from experiment; IBA biological aspect of ancestor; IDA direct assay; IEA electronic annotation

Catalysis of the hydrolysis of the link between N-acetylmuramoyl residues and L-amino acid residues in certain bacterial cell-wall glycopeptides.

Genes annotated directly (5):
- amiD (N-acetylmuramoyl-L-alanine amidase D): enables, IDA PMID:17526703; IEA; IBA
- amiB (N-acetylmuramoyl-L-alanine amidase B): enables, IDA PMID:11454209; IEA; IBA
- ampD (1,6-anhydro-N-acetylmuramoyl-L-alanine amidase): enables, EXP PMID:19309146; IEA; IBA
- amiA (N-acetylmuramoyl-L-alanine amidase A): enables, IDA PMID:11454209; IDA PMID:19957935; IEA; IBA
- amiC (N-acetylmuramoyl-L-alanine amidase C): enables, IDA PMID:11454209; IEA; IBA

Identifier: GO:0008745
Parent terms: is a hydrolase activity, acting on carbon-nitrogen (but not peptide) bonds, in linear amides; is a peptidoglycan muralytic activity
